Set: GOMF_MACROMOLECULAR_CONFORMATION_ISOMERASE_ACTIVITY
Species: Homo sapiens
Database: MSigDB 2026.2.Hs, GO molecular function
Description: macromolecular conformation isomerase activity
Exact source: GO:0120543

Members (267):
ACTC1, APPBP2, AQR, ASCC3, BLM, BRIP1, CENPE, CFTR, CHD1L, CHD3, CHD8, CHTF18, CHTF8, DDX1, DDX10, DDX11, DDX11L8, DDX12P, DDX17, DDX18, DDX19A, DDX19B, DDX20, DDX21, DDX23,
DDX24, DDX25, DDX27, DDX28, DDX31, DDX39A, DDX39B, DDX3X, DDX3Y, DDX4, DDX41, DDX42, DDX43, DDX46, DDX47, DDX49, DDX5, DDX50, DDX51, DDX52, DDX53, DDX54, DDX55, DDX56, DDX59,
DDX6, DDX60, DDX60L, DHX15, DHX16, DHX29, DHX30, DHX32, DHX33, DHX34, DHX35, DHX36, DHX37, DHX38, DHX40, DHX57, DHX58, DHX8, DHX9, DNA2, DNAH1, DNAH10, DNAH11, DNAH12, DNAH14,
DNAH17, DNAH2, DNAH3, DNAH5, DNAH6, DNAH7, DNAH8, DNAH9, DNAI2, DNAL4, DNHD1, DQX1, DRC11, DRC11L, DSCC1, DYNC1H1, DYNC1I1, DYNC1I2, DYNC2H1, DYNLRB1, DYNLRB2, EIF4A1, EIF4A2, EIF4A3, ERCC2,
ERCC3, ERCC6L, FANCM, FBH1, FIGN, FIGNL1, FIGNL2, FMR1, FXR1, G3BP1, HELB, HELQ, HELZ, HELZ2, HFM1, IFIH1, IGHMBP2, KATNA1, KATNAL1, KATNAL2, KIF11, KIF12, KIF13A, KIF13B, KIF14,
KIF15, KIF16B, KIF17, KIF18A, KIF18B, KIF19, KIF1A, KIF1B, KIF1C, KIF20A, KIF20B, KIF21A, KIF21B, KIF22, KIF23, KIF24, KIF25, KIF26B, KIF27, KIF28P, KIF2A, KIF2B, KIF2C, KIF3A, KIF3B,
KIF3C, KIF4A, KIF4B, KIF5A, KIF5B, KIF5C, KIF6, KIF7, KIF9, KIFC1, KIFC2, KIFC3, MCM2, MCM3, MCM4, MCM5, MCM6, MCM7, MCM8, MCM9, MOV10, MOV10L1, MRE11, MTREX, MYH1,
MYH10, MYH11, MYH13, MYH14, MYH15, MYH2, MYH3, MYH4, MYH6, MYH7, MYH7B, MYH8, MYH9, MYL1, MYL6, MYL6B, MYO10, MYO15A, MYO19, MYO1A, MYO1B, MYO1C, MYO1D, MYO1E, MYO1F,
MYO1G, MYO1H, MYO3A, MYO3B, MYO5A, MYO5B, MYO5C, MYO6, MYO7A, MYO7B, MYO9A, MYO9B, NAV2, PIF1, POLQ, PSMC1, PSMC2, PSMC3, PSMC4, PSMC5, PSMC6, RAD50, RAD54L, RAD54L2, RECQL,
RECQL4, RECQL5, RFC2, RFC3, RFC4, RFC5, RIGI, RTEL1, RUVBL1, RUVBL2, SETX, SKIC2, SMARCA1, SMARCA2, SMARCA4, SMARCAL1, SMC3, SNRNP200, SPAST, SPO11, STARD9, SUPV3L1, TDRD12, TDRD9, TNNT2,
TOP1, TOP1MT, TOP2A, TOP2B, TOP3A, TOP3B, TP53, TWNK, UPF1, WRN, WRNIP1, XRCC5, XRCC6, YTHDC2, ZGRF1, ZNFX1, ZRANB3
